Disease: Huntington Disease
Species: Homo sapiens
Database: Comparative Toxicogenomics Database
Identifier: MESH:D006816

Marker or mechanism genes (12):
- ATF5 (activating transcription factor 5): PMID 28861715
- MAOB (monoamine oxidase B): PMID 21075085
- DIABLO (diablo IAP-binding mitochondrial protein): PMID 12930891
- SLC29A1 (solute carrier family 29 member 1 (Augustine blood group)): PMID 27567601
- FAAH (fatty acid amide hydrolase): PMID 20929960
- RCAN1 (regulator of calcineurin 1): PMID 19270310
- IP6K2 (inositol hexakisphosphate kinase 2): PMID 21652713
- AIFM1 (apoptosis inducing factor mitochondria associated 1): PMID 12930891
- MAOA (monoamine oxidase A): PMID 21075085
- HTT (huntingtin): PMID 15218539, 15312898, 16137562, 17018277, 17925440
- CNR1 (cannabinoid receptor 1): PMID 20929960
- OGG1 (8-oxoguanine DNA glycosylase): PMID 19857538

Therapeutic target genes (2):
- GDNF (glial cell derived neurotrophic factor): PMID 16943855
- STK11 (serine/threonine kinase 11): PMID 21909362
